Organism: Homo sapiens
Source: DGIdb

Targets (5):
- AAK1 (AP2 associated kinase 1): inhibitor; GuideToPharmacology
- STK16 (serine/threonine kinase 16): inhibitor; GuideToPharmacology
- BMP2K (BMP2 inducible kinase): inhibitor; GuideToPharmacology
- TYK2 (tyrosine kinase 2): inhibitor; GuideToPharmacology
- TBK1 (TANK binding kinase 1): inhibitor; GuideToPharmacology

Compound: COMPOUND 6 [PMID: 34333981]
